Gene list: AVPR2
Species: Homo sapiens
Database: Harmonizome dataset Pathway Commons Protein-Protein Interactions
Description: arginine vasopressin receptor 2. This gene encodes the vasopressin receptor, type 2, also known as the V2 receptor, which belongs to the seven-transmembrane-domain G protein-coupled receptor (GPCR) superfamily, and couples to Gs thus stimulating adenylate cyclase. The subfamily that includes the V2 receptor, the V1a and V1b vasopressin receptors, the oxytocin receptor, and isotocin and mesotocin receptors in non-mammals, is well conserved, though several members signal via other G proteins. All bind similar cyclic nonapeptide hormones. The V2 receptor is expressed in the kidney tubule, predominantly in the distal convoluted tubule and collecting ducts, where its primary property is to respond to the pituitary hormone arginine vasopressin (AVP) by stimulating mechanisms that concentrate the urine and maintain water homeostasis in the organism. When the function of this gene is lost, the disease Nephrogenic Diabetes Insipidus (NDI) results. The V2 receptor is also expressed outside the kidney although its tissue localization is uncertain. When these 'extrarenal receptors' are stimulated by infusion of a V2 selective agonist (dDAVP), a variety of clotting factors are released into the bloodstream. The physiologic importance of this property is not known - its absence does not appear to be detrimental in NDI patients. The gene expression has also been described in fetal lung tissue and lung cancer associated with alternative splicing. [provided by RefSeq, Jul 2008] (NCBI Entrez Gene Database, 554)
Link: http://www.ncbi.nlm.nih.gov/gene/554
Set type: interacting protein
Association: protein-protein associations from low-throughput or high-throughput protein-protein interaction data
Measurement: association by data aggregation

Genes (18):
AGTR1 MAPK1 VCP GRK5 ARRDC4 PRKACA GNAS UBC PRKCA C1QTNF1 DERL1 ARRDC3 MAPK3 ARRB2 AVP GNG2 GNB1 STUB1
